ACSS1 (Homo sapiens): relations recorded in curated interaction databases

ACSS1 interacts with CLPP (IntAct/BioGRID) [PMID 26058080, 31056398, 32628020]; CREBBP (BioGRID) [PMID 32238831]; CS (BioGRID) [PMID 34079125]; ECI2 (BioGRID) [PMID 27499296]; GATD3 (BioGRID) [PMID 32877691]; HSPD1 (IntAct/BioGRID) [PMID 28514442, 33961781]; IMMP2L (IntAct/BioGRID) [PMID 31617661]; LDHD (BioGRID) [PMID 33961781]; MALSU1 (BioGRID) [PMID 33961781]; MEOX2 (BioGRID) [PMID 32296183]; NDUFS7 (IntAct/BioGRID) [PMID 28514442, 33961781]; NR2C2 (BioGRID) [PMID 30463901]; PDHA1 (BioGRID) [PMID 34079125]; PFDN5 (BioGRID) [PMID 33961781]; PPA2 (IntAct/BioGRID) [PMID 26186194, 28514442, 33961781]; SIRT3 (IntAct/DIP) [PMID 16788062]; TMEM70 (IntAct/BioGRID) [PMID 28514442, 33961781]; TRIM67 (BioGRID) [PMID 36215168]; UQCRFS1 (BioGRID) [PMID 33961781]; VAC14 (IntAct/BioGRID) [PMID 25416956, 32296183].